antigen binding
Danio rerio, Gene Ontology annotations

Binding to an antigen, any substance which is capable of inducing a specific immune response and of reacting with the products of that response, the specific antibody or specifically sensitized T-lymphocytes, or both. Binding may counteract the biological activity of the antigen. Antigen binding by an MHC protein complex allows the antigen to be displayed to a T cell or NK cell.

Identifier: GO:0003823
Parent terms: is a binding
Child terms with annotated genes: lipid antigen binding (2); peptide antigen binding (10)
Aspect: molecular function
Evidence codes: IBA biological aspect of ancestor

Genes annotated directly (1):
- si:ch211-180a12.2 (si:ch211-180a12.2): enables, IBA

Further genes annotated to more specific terms (12):
b2m, b2ml, mhc2d4b, mhc2d8.35a1, mhc2d8.35b2, mhc2d8.46a, mhc2dbb, mhc2dga, mhc2dhb, zmp:0000001006, znf365, zranb2
